Transcription factor: BNC2 (basonuclin zinc finger protein 2)
Species: Homo sapiens
Database: ChEA3 tissue library, all tissues
Content: genes co-expressed with the factor in samples of this tissue

Co-expressed genes (300):
RP11-747H12.5 DNAAF2 RP11-603K19.1 POLR1B POLR3DP1 MYF5 HSPA8P19 RBMS3 DDR2 FGF7 NEUROG3 GPX8 EN2 SCB-64M4.1 AXL FKBP9 USF1P1 PDGFC MROH9 CALU FBN1 FAM114A1 CLMP ARID5B NTM
RAB23 TRPV1 TBX15 LASP1NB TMEM212 CDH11 RP11-22B10.3 CALD1 CAV1 BCAT1 LHCGR RP11-109N23.5 HOXA11 SRPX2 CCER1 CFL2 PTPN14 SPOCK1 BDKRB1 BTBD9 DCHS2 LAMA4 SUMO2P8 PRRX1 KAT7
ZNF292 ANXA2 CCDC80 MYLK GXYLT2 POSTN RP11-484L7.2 FSTL1 CTD-2014N11.1 ANXA5 ADAMTS6 SORCS3 KANK2 CCDC110 WNT5A SPARC COL6A3 FERMT2 PLA2R1 ADAMTS5 COL3A1 C1orf198 LPP CHRNA1 PARVA
ALDH1L2 PALLD NNMT PRDM6 CDC14B CRISPLD2 ZNF782 LTBP1 TPSP2 DNAJB4 CDRT15P1 PTGIS RP11-798K23.5 KDELR3 PPIC DDAH1 PKD2 LRRC17 EDIL3 APLF TAGLN FRMD6 ABI3BP TEAD1 ZBTB20
LUM MFAP5 LAMA2 PCDH8 COL14A1 SAR1A PGM5 RAI14 LAMC1 FHL2 SNTB2 COL5A2 LEO1 ANTXR1 IL7 ADAMTSL1 ITPRIPL2 DSEL COL8A1 RP11-367O10.1 DCN LPAR1 APOL5 ADAMTS2 EPS8
RP11-643G16.4 LGALS1 PRICKLE1 CLIC4 DAB2 TSHZ3 SSR3 VGLL3 TNFRSF11B NALF1 SEPTIN11 ISLR ATP2B4 CNN1 HERC4 LTBP2 ADAMTS12 AC069063.2 TCEA1P4 PTPRQ FBLN5 KRTAP26-1 APOOL MMP2 SEPTIN10
FBXO32 REV3L SULF1 ENAH SLC30A7 COL5A1 CTTN PXDN HYCC1 TERF1 ZNF343 INSRR GLIS1 DOCK5 GPR176 CDH13 COL1A1 SKIL TRAM2 LIMA1 TPM2 ANGPTL2 HEG1 RAPSN RECK
LPCAT4 FN1 EVC SSPN MTAP PDGFRA CRIM1 ACBD7 RRAS2 ACTC1 ASB18 BAG2 PTGFRN P4HA2 MYH11 PDZRN3 CLN5 KIRREL1 GNG12 RP11-244E17.1 RBMS1 C1QTNF9 SRPRB TGFB1I1 COL1A2
MRGPRF ASIC2 TBC1D8B UGCG ATL3 ACTG2 DST FAM27D1 ITGBL1 PTPRG PPFIBP1 TMEM263 RIT1 AOPEP PDGFRB ASB5 PCOLCE MUSK FAT4 MXRA5 CACNA2D1 EFEMP2 FGF5 LAMB1 ECM2
COL12A1 ATP5F1AP3 RP11-745A24.1 TMEM45A SNAI2 C1S RP11-96C23.11 STARD13 EXT1 SELENOM EHD2 COLGALT1 KPNA5 MATN1 BICC1 MSRB3 EDEM3 EFEMP1 SEC22B TCF21 JCAD USP53 FKBP7 ADAM33 BDNF
ARHGAP24 UACA TMTC1 REM1 VCL NAV2 COL6A1 MXRA8 ATRX TMEM119 DLC1 ZNF121 DENND2B MAMDC2 LOXL1 GFPT2 GINM1 TWIST1 GFRA1 PAMR1 COL16A1 TREH ASPN ADAMTS1 BRINP1
SVIL SSC5D SYNPO2 PBX1 ITGB1 KRT18P20 ABCA9 AC105342.1 ADAM19 STON1 OSTC P3H1 PCDH18 BDKRB2 FLRT2 HFM1 SPATS2L TRIM71 TRIM59 SPPL3 CSNK1A1 GAS1 AMOTL1 SEMA3C LSM12
